CSE1L-AS1
Homo sapiens, Enrichr library lncHUB lncRNA Co-Expression

Set type: genes whose expression correlates most with the named gene across public RNA-seq samples
Resource: https://amp.pharm.mssm.edu/lnchub/

Genes (100):
MRPL24, YBEY, SCAND1, FAM174C, DNAJC30, NPB, MTX1, MCAT, COA4, EEF2KMT, C1orf50, ROMO1, TEN1, ZNHIT1, TRAPPC6A, NDUFAF8, TMEM177, GMPPA, C11orf98, URGCP-MRPS24, TSACC, LBHD1, SLC66A1, CHCHD5, ST20,
RPP25L, SLC33A2, DDT, ZSWIM1, ETV2, SAC3D1, ARIH2OS, MPST, SFXN4, SWSAP1, ZNF593, PRADC1, LSMEM2, ZNHIT2, CLDND2, ANKRD13C-DT, ACOT8, EXOSC4, TMEM223, PAOX, UQCC5, ATOX1, HDDC3, C8orf82, ABHD1,
PPCDC, TMEM256, DDTL, APRT, HINT2, GEMIN6, CNBD2, MRPL12, TIMM8A, PYCR3, METTL23, OXLD1, GCAT, DPM3, FUOM, MRPL53, CDPF1, CCDC167, AURKAIP1, CENPX, STYXL1, HSCB, POP5, SDF2L1, XTBD1,
CCDC142, MMAB, NMRAL1, FMC1, TLCD1, UQCC3, SDHAF1, MGMT, PEX39, UFSP1, RFNG, MBLAC1, TACO1, C16orf95, SWI5, PCYT2, OXSM, GSTZ1, DCXR, SPATA24, HSPB9, OCEL1, C19orf73, C11orf71, PGP
